KYSE30
Homo sapiens, Harmonizome dataset Achilles Cell Line Gene Essentiality Profiles

Set type: cell line
Association: gene-cell line associations by sensitivity of cell line to gene knockdown
Measurement: relative cell proliferation

Increased fitness (166):
INHBC, ACO1, CXCL16, CREG1, FBXL20, DCST1, TACC3, POLM, REG3A, HERC1, S100A13, FBLN1, TDRD9, SLC36A1, RHBDL1, CTAGE1, NAPG, STAT5A, NDUFB3, EDAR, CNGA2, EBF1, TSSK3, ZFR, CEACAM6,
UBE3A, RNF19B, XYLB, BMAL1, USP14, KCNJ15, ARID3A, BCOR, MAPKBP1, PLD6, MMP27, DPP4, TSC2, SAR1B, C1RL, ZWILCH, CKS2, PAPPA, GOLGA4, AURKB, COL7A1, PRSS35, CNTF, RNF25, ZNF25,
RNF213, TAS2R1, CDH13, CYB5A, BMP7, ZNF500, CPAP, SYT4, ACTL8, SLCO2A1, CRELD2, DCHS2, ARHGEF15, CEACAM1, IL7, PPP1R9A, IL12A, MAFF, HOXC5, PIK3R6, MAP3K15, ZFP37, NOX4, EEF1D, CLCA2,
COMT, CACNB4, MDFI, BCL2L13, WSB2, ISL1, METTL14, ZNF81, AMD1, PLCZ1, PGK2, NUDT7, H2BC18, POLR3G, ACP7, WHR1, MFNG, KCNJ6, PPFIBP1, DCN, NDUFA5, KRT5, RBM26, BMP6, PRKG2,
MRPS16, HADHB, IP6K3, HCN1, UGT1A4, POFUT4, SLC35E2B, CHRNG, RAB5B, MGP, HMOX2, CAMK2G, GLS, SLC26A6, ZNF362, HS3ST3B1, PLA2R1, ITGB1, HOXC11, STX1B, C6orf118, ZBTB33, AVIL, RAP1B, DSG4,
DTNB, C8A, EHBP1, OXSR1, ABCB1, IMPACT, CD248, OR4D11, SIX4, ZNF100, ZNF273, ABHD16B, TMEM234, SRGAP2, HMMR, TOM1, PLXNB1, CYP4A22, VN1R5, ANKRD29, GPR27, LMNA, RBPJ, ZNF239, RB1CC1,
PTBP3, GCLC, PRCC, ZNF628, APOBEC3H, GPR107, ESCO1, VTA1, PARP14, SLC2A4, CRYBB1, RAB21, ADAT3, ZFP91-CNTF, GRM8, JOSD1

Decreased fitness (267):
CSF2, CRCP, BRAP, FXN, PPP3CA, AATF, GJC1, SGO1, PPP1R2, GFPT1, HRAS, MAGI1, UGGT1, PTAFR, LHB, IRF9, MMP26, CHDH, SLC12A6, FUT6, DLX1, PDE6A, ISCU, PLEKHA5, RASL10B,
RBM19, NUDT13, ZNF655, PDE7A, SENP3, FBP2, TAS2R38, UTP4, POLR2G, KIF1C, PPARD, ZNF213, BRI3, FANCD2, RPP38, PHAX, RAB34, TIMM8A, GDF15, GNS, SLAMF7, MKRN1, PRDX3, ZNF8, RCOR3,
MYBBP1A, GPX3, CLASP1, POLR1B, CNNM4, OXSM, GCLM, DDX51, CCT2, NEK1, RPP40, NFATC3, CSF3R, GRM6, ZNF320, PNPLA8, PRG3, ALDH3B2, SIRT3, RPAP1, TAS2R20, HCK, POLR1F, PDS5B, PDSS1,
KCNJ5-AS1, C19orf48P, RNF181, RAB11FIP4, DERA, PGD, QRSL1, TRIP13, UBA1, GRHL2, ANAPC5, NFYB, DHX8, EDF1, TBL3, DDX27, LILRB1, MYNN, CACNG4, RUVBL1, IRF1, PPP1R7, SLC17A5, KIR2DS4, FOXM1,
RARRES1, AKR7A2P1, DMBX1, OR1N2, MTHFR, DDX5, TCF4, DAP, CYP51A1, IFNAR1, RRN3, HUNK, SF3B3, RHOG, NDUFAF1, NT5C1B-RDH14, H1-8, FCGR2B, CHFR, ADAM22, PTP4A2, NIT1, KRR1, ZNF160, CLNK,
SENP3-EIF4A1, TICAM2, MED12, H4C16, HNF4G, EHHADH, PACSIN1, TONSL, POLR2I, CASP7, TBX4, CAP1, TNPO1, MOS, PRPF6, VHL, KRT17, THRAP3, GLIS1, CCT5, ASH2L, MRC2, MAD2L1, AIFM1, HECTD2,
BOK, EMP2, PLIN3, SPIB, MED19, DICER1, MMP25, SLC29A3, NUP54, TAF13, ATP6V1E2, GNA14, NDN, HIC1, PPT1, FOXS1, BCL2L2-PABPN1, SMU1, ALAS1, NAA15, NAPSA, AKR7A3, IL4R, B4GALT7, NAA38,
SMARCA4, AKR7L, TP53BP1, ACTR3B, SLC26A9, PSMD8, DSTYK, ABL1, PPP1R12B, FRAS1, QRFPR, CPM, ARAP3, H2BC13, ZNF696, RNF141, GLYCTK, ARPC1B, UBXN6, PARP16, LOC100506859, MRPS28, BCLAF3, TAF8, RTP1,
CCL5, GUK1, FBXW4P1, TCF7, USP10, SRSF1, PPME1, ADH1A, TRPC3, BMP8A, DNAJC6, TNFSF14, CASP6, SLC2A11, OSR2, ATP5MF-PTCD1, FBXW7, PPP1R10, COX6A1, SGIP1, CYB561, FBXO5, DDX21, CASP5, BAZ1B,
PRSS30P, CCNB1IP1, UBQLN4, KCNJ2, CYP2A6, NMNAT1, KLK15, ZCCHC9, SLC10A1, ACYP1, ZP3, CEBPZ, SUPT16H, PPARGC1B, ZNF707, ELAVL2, BUB1, ST7, EGFR, POLR2K, CLPB, ARPC5, GJA5, CTTN, PHF5A,
RAPSN, DEFB1, CCL21, HCRTR2, SPATS2L, EFCAB3, MPPE1, COPA, SLC35A4, ZNF738, PSMC1, PABPN1, PSMA2, TP53, IDH3B, RAN, DLG5
